Organism: Homo sapiens
Source: Harmonizome dataset COSMIC Cell Line Gene Mutation Profiles
Set type: cell line
Association: gene-cell line associations by mutation of gene in cell line
Measurement: gene mutation by data aggregation

Genes (758):
UTRN, DNAH6, KPRP, RPL29, UBE3A, TYR, FRMD1, NME4, TNFRSF12A, ANKRD30B, CDC27, KLHL10, GNL3L, SLC9A9, MTUS2, ENDOV, NFASC, FTHL17, COL3A1, PCDHGB2, BRD4, OR2D3, AP3B1, KLK2, TECPR1,
AP1G1, BCAT1, TEX35, GIP, PKDCC, ARHGAP28, WNK2, RYR3, OR2AE1, TGM6, OBSCN, ZNF717, CALHM5, PCDHGA3, SPCS3, B4GALT1, SCEL, BRCA1, VWDE, MSTN, PTPRM, KMT2C, POLR3E, TNIP1, ATP1A4,
MAP2K3, TNFSF15, POLN, ERC2, GPR22, UGT2B7, SRI, DIDO1, MUCL3, GMEB2, SPATA31D4, RYR1, TRIM11, ZIM3, ATG9B, EPHB6, MBD1, NLRP13, CD3G, PHKA1, KCNN3, CSMD1, FRMPD1, SPOPL, RGS22,
GABRG2, TERF1, PRUNE2, PIWIL1, TAS2R31, PCYT1B, FLG2, CD34, PRDM9, MUC4, FOXF1, CHRM3, ROBO4, MTERF3, GABRG1, TOP1MT, SLC44A4, TRIM15, KLF4, SH3RF2, IL15, KRTAP10-6, MYH8, GUCY2F, OR8J1,
ZNF347, SEZ6L2, ANKRD27, ERAP2, FREM1, ESPNL, DCAF10, TANGO6, ZNF229, KNG1, ABCC2, OR4P4, GLI1, OR2T2, ZNF655, KANK4, LILRA6, BAZ2B, SLC36A3, LCN1, KCNH8, COL1A1, CA4, ADAM10, RPL10L,
ADGRE1, BCOR, PLP2, PDPN, HNRNPH1, FBRS, DAGLA, XKR4, OR5H15, H3C6, PTGR2, OR5H2, ATRNL1, SREK1, OR6K2, PRMT7, BUD13, CAPN10, PAPPA2, REM2, PAIP1, MROH2B, GOLGA3, GARIN4, SLA,
MYO3A, COL22A1, ANKS6, CFAP46, CCDC83, TIFA, PCDHGA5, PSG1, DGAT2, HGF, FRG1, KRT38, GPR179, WDR17, SPRR2G, ARAF, DACT1, MMP8, MYH6, FRK, CCDC102B, SELP, UACA, ZNF644, ZIM2,
SNAP25, ANKRD24, NCOR2, ZNF875, MEGF6, HIF3A, MYO1C, DENND5A, ZNF536, PLAAT5, TSC22D1, MARCHF8, PDHA2, GOLPH3, SS18L1, CPNE4, RP1, EPHX4, GPR156, DSC1, GUCY1A2, BPTF, CLOCK, SLC9C2, JAM2,
BRAT1, FLG, COL5A1, NDN, PGM2, TMC2, PLXDC2, MMRN1, TPSG1, XIRP2, FSHR, TBX6, KATNIP, ANKEF1, TINF2, ITLN1, DCHS2, CCDC80, OR4C16, AHNAK2, CA5A, DNASE2B, TACR1, SETD1B, RIPOR3,
TAS2R16, PCSK6, SMTN, IGF2R, MEIS1, MAST4, RASAL2, MUC19, SENP3, PGBD1, ZNF319, SLC30A3, ANKRD18B, MAX, GRIA4, PCDHB7, SYT12, INHBA, CNOT1, AMER3, ZSCAN18, POT1, EVPL, FBXO38, OTOP3,
BRI3BP, FAT4, CCDC93, ZNF835, NLRP5, STON1-GTF2A1L, TERF2IP, PTPRO, RAB11FIP2, EPB41L4A, TPSAB1, FHIP1A, PTPRR, ZFHX4, MYO9A, CDC123, PLK1, SCN7A, MUC3A, NCAPG2, MAP7D2, SPATC1, CPT1C, SCAPER, DTNB,
ECE2, GRIA3, OR6Q1, CYTH4, CLEC4D, MGAT4C, ADAMTS6, LRP1B, SYNJ2, PPP3CA, PLPP2, UNKL, CASP10, MINAR1, CRMA, PEX2, VTN, GAD2, C2, PSEN2, FBN1, GUCY1A1, PKD1L2, KCTD16, FBH1,
CERS3, SAMD9, PLEKHA5, NCAPH, SLC5A12, ADAMDEC1, PTPRS, KDM5A, LRRCC1, SMARCC2, OR5B2, DRAM2, CEBPE, EIF2D, SLC7A14, KRTAP9-9, PLCH2, ASNS, SHANK1, MYH13, MSC, DLL4, TOP3A, MGAT5B, ARHGAP24,
PCDHGA2, KERA, UTP20, CLCN1, TMEM100, USP28, MUC12, CHRM4, ARHGAP39, CALN1, CDHR2, AFF4, BCL11B, TBC1D2B, HUWE1, RPTOR, RYR2, CD300E, CD55, WSCD2, F2, RALGDS, MSLN, CLINT1, ARRDC5,
HR, MAEL, ACAN, GCNT2, MXRA5, XKR3, ADAMTS3, ARHGAP36, IDH2, LMTK2, NCOA7, ARPP21, CEMIP, MAP6, TMEM184C, CDC42, TRIM72, SLC35F3, MUC17, ITIH1, DENND1C, ZNF699, LRP12, SUGP2, KNL1,
SESN2, CLCN3, NMRK2, SPIRE2, PMEPA1, CYP20A1, OR4Q3, HIRA, TTC7A, CLDN4, TRIM51, CRYBG1, KIR2DL1, PCDH15, RFX8, TRPM6, KCNJ9, B3GNT6, NEK7, COL12A1, RNF17, MARVELD3, OR2A12, SNX9, CLEC2A,
PCDHGB3, SESTD1, KRTAP5-7, ZBTB17, PROZ, RAB3GAP1, SCN5A, ABCA3, CACNA1B, DNAH5, ARF5, REG3A, MLH1, MAU2, TSPEAR, VAV1, NR5A2, WDR88, CARMIL1, PARVG, NOTCH4, ENAM, GABRA3, STON1, NPY4R,
ZNF804A, PCDHB8, COL4A4, PLEKHF2, TNIK, SERPINB7, TLL1, WDR37, CLDN14, WFDC10A, FBXO24, TRIM9, PFKFB4, DSC3, DNAH9, BMX, FA2H, LIPF, SLK, SLC24A2, OR5D3, PLCB4, SRP9P1, PHF14, IDH3A,
CD38, UNC45A, PLXNA1, UBAP2, PTPN22, TRIM64C, ABCA12, KIAA1671, ACADS, OAT, TBC1D25, CNTRL, KIAA1755, COG3, PSME4, MED25, TP53, PRSS53, PPT2, FSIP2, FGD6, MAPK8IP2, GATAD2A, TTC29, PALLD,
FAT3, PROCR, MYT1L, FMN2, ECD, ZNF345, RTN1, DGKB, PRRG3, ZNF850, SLC39A3, ABL1, B3GNT2, DENND11, PPP1R3A, DYNC2H1, ZSWIM4, MUC16, UCP3, PCDHB4, SND1, MET, YPEL1, ACCSL, CES5A,
CDC73, ALDH16A1, DYNC2LI1, SVEP1, OR9Q2, LMBRD2, VPS29, FLRT1, MAP7D3, RBM26, ROBO1, ARFGEF3, COL11A1, KIR2DL4, ZFP82, LRRTM4, SRCIN1, HSPB2, CARMIL3, RELN, COL20A1, WDR49, ULK4, SCN1A, LAMA1,
ABCA9, PSG4, CSMD3, P2RY2, RUNX2, MYBL2, TMEM132E, FOXP1, CAPRIN2, RAPGEF1, OR5AP2, GHR, PCDHGC3, OR14C36, STYXL2, JAG1, EYS, SOAT1, SPEF2, TAAR5, SPATA31D1, TAOK2, NMNAT2, NUP205, INTS3,
KRT17P1, COL21A1, MAGEB18, PEG3, THAP4, UNC5C, POMT2, OR6B2, AFF2, EPHB2, LMBRD1, CACNA2D4, NPHP1, H3C4, SCRIB, PRDM13, FOLH1, KCND2, NAB1, CYP4Z1, NUTM2F, PRMT6, KRTAP10-10, MFGE8, TRERF1,
SPEG, GSDMA, NUP214, ABHD16A, ADGRG3, CABS1, LRRD1, KRTAP26-1, SPOCK3, PUS1, CHTF18, ZMPSTE24, FSTL5, ZFHX3, ZRSR2P1, DNAJC28, KRTAP9-8, ADSS1, MED14, FREM3, CDH9, EGLN3, ADAMTS20, ANO2, FAM161A,
ORMDL3, BMS1, FSCB, PITPNM2, EPPK1, SHISA9, ADH6, OR13C4, ZNF132, ERBB4, TTN, MYOG, CTNNA2, CBX8, EXOC3, GRIN3A, HERPUD2, LAT2, OR8H3, ZNF500, IQGAP2, UBR4, PRKACA, CKAP2, COL4A5,
RNF213, ALAS2, HRNR, ASH1L, LRRC7, PDGFRB, FBN2, TGFBRAP1, URB1, RABL6, USP29, ZNF175, TNS3, KCNQ5, KIF3C, TPTE, AMPH, EPHA3, COL14A1, ALMS1, LDHC, SURF4, NEK2, KARS1, CACNA1G,
SLC25A12, OR10AG1, GLDC, HTR1B, COBL, NEK1, NT5C1B, SNX18, NR2E3, SLC25A13, CNOT12, FAM170A, HYDIN, OR10K2, COL13A1, ADAMTS7, FCHSD1, OR2G6, ZNF100, FBXO6, KNDC1, DPP7, LHX4, TBXA2R, MYO7B,
MINK1, KDM5B, PON3, OXCT1, SDHA, DHX30, OR7C1, TRIM29, CEP250, GALNT13, SNX32, ZUP1, SON, CEP104, H2BW2, CDH6, SYT15, ZNF28, EPHA5, GLYR1, PLEKHG4B, KRT35, ACSL6, MTO1, OSBPL8,
NXF3, PPM1H, TLN2, OTOG, ABCC9, DMXL1, BICD1, GARRE1, IL17B, UBXN4, ADAMTS5, ANKRD36, CNTNAP5, PCDHG@, STAC2, FBXO34, RBL1, GABRA6, POLA1, SEC16A, KRAS, ZSCAN25, DACH1, ZSCAN5DP, MAGEB6,
DENND1B, POLK, OR4M1, FAM181A, MRPL44, AKAP8, RAB11FIP1, PCDHB5, MTG1, EYA1, UNC79, ZNF341, GLRA1, ENTREP2, MUC3B, PCDHAC1, ERV3-1, ADGRV1, DHX9, GAS7, ZNF862, PDE3A, NOC4L, ITGAD, ZNF648,
LIG4, RBMS3, TLR4, LOXHD1, USP54, SRGAP2, NTRK3, IFI35

Gene list: NCI-H727
disease: carcinoid (Cell Line Ontology, CLO_0008111)
